glucosylceramide biosynthetic process
Homo sapiens, Gene Ontology annotations

The chemical reactions and pathways resulting in the formation of glucosylceramides, any compound composed of a ceramide backbone covalently linked to a glucose. The glucose can be further elongated with the sequential addition of various carbohydrate units.

Identifier: GO:0006679
Synonyms: glucosylceramide anabolism; glucosylceramide biosynthesis; glucosylceramide formation; glucosylceramide synthesis
Parent terms: is a glucosylceramide metabolic process; is a glycosphingolipid biosynthetic process; is a ceramide biosynthetic process
Aspect: biological process
Evidence codes: IBA biological aspect of ancestor; IDA direct assay; IEA electronic annotation; ISS sequence or structural similarity

Genes annotated directly (2):
- FA2H (fatty acid 2-hydroxylase): involved in, ISS; IEA
- UGCG (UDP-glucose ceramide glucosyltransferase): involved in, IDA PMID:8643456; IBA; IEA
